Organism: Gallus gallus
Source: Gene Ontology annotations
Aspect: biological process
Evidence codes: IEA electronic annotation

Genes annotated directly (2):
- ABCC1 (ATP binding cassette subfamily C member 1): involved in, IEA
- ABCA1 (ATP binding cassette subfamily A member 1): involved in, IEA

Further genes annotated to more specific terms (2):
ABCB1LA, ABCA2

GO term: sphingolipid translocation
The movement of a sphingolipid molecule from one leaflet of a membrane bilayer to the opposite leaflet.
Identifier: GO:0099039
Parent terms: is a lipid translocation; is a nitrogen compound transport
Child terms with annotated genes: ceramide translocation (2)
